Organism: Homo sapiens
Source: Alliance of Genome Resources disease annotations
Evidence codes: IAGP association of genotype and phenotype

Associated genes (1):
- COX10 (cytochrome c oxidase assembly factor heme A:farnesyltransferase COX10): implicated, IAGP

Disease: mitochondrial complex IV deficiency nuclear type 3
A COX deficiency, benign infantile mitochondrial myopathy that has material basis in homozygous or compound heterozygous mutation in the COX10 gene on chromosome 17p12.
Identifier: DOID:0070492
Synonyms: MC4DN3
Parent terms: is a autosomal recessive disease; is a COX deficiency, benign infantile mitochondrial myopathy
